Organism: Homo sapiens
Source: TFLink, small- and large-scale evidence (part 3 of 5)

Targets, continued:
ISYNA1, ITCH, ITFG1, ITFG2, ITGA1, ITGA10, ITGA11, ITGA2, ITGA2B, ITGA3, ITGA4, ITGA5, ITGA6, ITGA7, ITGA9, ITGAE, ITGAL, ITGAV, ITGAX, ITGB1, ITGB1BP1, ITGB2, ITGB3, ITGB3BP, ITGB4,
ITGB5, ITGB6, ITGB7, ITGB8, ITGBL1, ITIH1, ITIH2, ITIH3, ITIH4, ITK, ITLN2, ITM2A, ITM2B, ITM2C, ITPA, ITPK1, ITPKA, ITPKB, ITPKC, ITPR1, ITPR2, ITPR3, ITPRID1, ITPRID2, ITPRIP,
ITPRIPL1, ITPRIPL2, ITSN1, ITSN2, IVD, IVL, IVNS1ABP, IWS1, IYD, IZUMO1, IZUMO4, JADE1, JADE2, JADE3, JAG1, JAG2, JAGN1, JAK1, JAK2, JAK3, JAKMIP1, JAKMIP2, JAM2, JAM3, JAML,
JARID2, JDP2, JKAMP, JMJD1C, JMJD4, JMJD6, JMJD7, JMJD8, JMY, JOSD1, JOSD2, JPH1, JPH2, JPH3, JPH4, JPT1, JPT2, JRK, JRKL, JSRP1, JTB, JUN, JUNB, JUND, JUP,
KALRN, KANK1, KANK2, KANK3, KANK4, KANSL1, KANSL1L, KANSL2, KANSL3, KANTR, KARS1, KASH5, KAT14, KAT2A, KAT2B, KAT5, KAT6A, KAT6B, KAT7, KAT8, KATNA1, KATNAL1, KATNAL2, KATNB1, KATNBL1,
KATNIP, KAZALD1, KAZN, KBTBD11, KBTBD2, KBTBD3, KBTBD4, KBTBD6, KBTBD7, KBTBD8, KCMF1, KCNA2, KCNA3, KCNA5, KCNA6, KCNA7, KCNAB1, KCNAB2, KCNAB3, KCNB1, KCNB2, KCNC1, KCNC3, KCNC4, KCND1,
KCND2, KCND3, KCNE1, KCNE2, KCNE4, KCNE5, KCNF1, KCNG1, KCNG2, KCNG3, KCNH1, KCNH2, KCNH3, KCNH4, KCNH6, KCNH7, KCNH8, KCNIP2, KCNIP3, KCNJ10, KCNJ11, KCNJ13, KCNJ14, KCNJ15, KCNJ2,
KCNJ3, KCNJ4, KCNJ5, KCNJ5-AS1, KCNJ6, KCNK1, KCNK10, KCNK12, KCNK13, KCNK15, KCNK17, KCNK2, KCNK4, KCNK5, KCNK6, KCNK7, KCNK9, KCNMA1, KCNMB3, KCNMB4, KCNN1, KCNN3, KCNN4, KCNQ1, KCNQ2,
KCNQ3, KCNQ4, KCNQ5, KCNS1, KCNS2, KCNS3, KCNT1, KCP, KCTD1, KCTD10, KCTD11, KCTD12, KCTD13, KCTD14, KCTD15, KCTD16, KCTD17, KCTD18, KCTD19, KCTD2, KCTD20, KCTD21, KCTD3, KCTD5, KCTD6,
KCTD7, KCTD8, KCTD9, KDELR1, KDELR2, KDELR3, KDF1, KDM1A, KDM1B, KDM2A, KDM2B, KDM3A, KDM3B, KDM4A, KDM4B, KDM4C, KDM4D, KDM5A, KDM5B, KDM5C, KDM5D, KDM6A, KDM6B, KDM7A, KDM8,
KDR, KDSR, KEAP1, KEL, KGD4, KHDC1, KHDC4, KHDRBS1, KHDRBS2, KHDRBS3, KHK, KHNYN, KHSRP, KIAA0040, KIAA0232, KIAA0319, KIAA0319L, KIAA0408, KIAA0513, KIAA0586, KIAA0753, KIAA0825, KIAA0930, KIAA1143, KIAA1191,
KIAA1217, KIAA1328, KIAA1549, KIAA1549L, KIAA1586, KIAA1614, KIAA1671, KIAA1958, KIAA2013, KICS2, KIDINS220, KIF11, KIF12, KIF13A, KIF13B, KIF14, KIF15, KIF16B, KIF17, KIF18A, KIF18B, KIF19, KIF1A, KIF1B, KIF1C,
KIF20A, KIF20B, KIF21A, KIF21B, KIF22, KIF23, KIF24, KIF25, KIF26A, KIF26B, KIF27, KIF2A, KIF2C, KIF3A, KIF3B, KIF3C, KIF4A, KIF5A, KIF5B, KIF5C, KIF6, KIF7, KIF9, KIFAP3, KIFBP,
KIFC1, KIFC2, KIFC3, KIN, KIR3DX1, KIRREL1, KIRREL2, KIRREL3, KISS1R, KITLG, KIZ, KLB, KLC1, KLC2, KLC4, KLF1, KLF10, KLF11, KLF13, KLF14, KLF15, KLF16, KLF2, KLF3, KLF4,
KLF5, KLF6, KLF7, KLHDC1, KLHDC10, KLHDC2, KLHDC3, KLHDC4, KLHDC7A, KLHDC7B, KLHDC8B, KLHDC9, KLHL10, KLHL11, KLHL12, KLHL17, KLHL18, KLHL2, KLHL20, KLHL21, KLHL22, KLHL23, KLHL24, KLHL25, KLHL26,
KLHL27, KLHL28, KLHL3, KLHL32, KLHL33, KLHL35, KLHL36, KLHL38, KLHL4, KLHL40, KLHL41, KLHL42, KLHL5, KLHL6, KLHL7, KLHL8, KLHL9, KLK10, KLK11, KLK12, KLK13, KLK15, KLK2, KLK4, KLK6,
KLLN, KLRB1, KLRC4-KLRK1, KLRD1, KLRF2, KLRG1, KLRG2, KLRK1, KMO, KMT2A, KMT2B, KMT2C, KMT2D, KMT2E, KMT5A, KMT5B, KMT5C, KNDC1, KNG1, KNL1, KNOP1, KNSTRN, KNTC1, KPNA1, KPNA2,
KPNA3, KPNA4, KPNA5, KPNA6, KPNA7, KPNB1, KPRP, KPTN, KRABD1, KRABD2, KRABD3, KRABD4, KRABD5, KRAS, KRCC1, KREMEN1, KREMEN2, KRI1, KRIT1, KRR1, KRT1, KRT10, KRT10-AS1, KRT13, KRT15,
KRT18, KRT19, KRT27, KRT3, KRT32, KRT36, KRT4, KRT6B, KRT7, KRT76, KRT79, KRT8, KRT80, KRT86, KRTAP10-5, KRTAP10-6, KRTAP12-2, KRTAP12-3, KRTAP13-2, KRTAP19-3, KRTAP2-3, KRTAP2-4, KRTAP22-2, KRTAP3-1, KRTAP5-10,
KRTAP5-4, KRTAP5-5, KRTAP5-7, KRTAP6-3, KRTAP7-1, KRTAP9-6, KRTCAP2, KRTCAP3, KRTDAP, KSR1, KSR2, KTI12, KTN1, KXD1, KY, KYAT1, KYAT3, KYNU, L1TD1, L2HGDH, L3HYPDH, L3MBTL1, L3MBTL2, L3MBTL3, L3MBTL4,
LACC1, LACTB, LACTB2, LACTBL1, LAD1, LAG3, LAGE3, LAIR1, LALBA, LAMA1, LAMA2, LAMA3, LAMA5, LAMB1, LAMB2, LAMB3, LAMC1, LAMC2, LAMC3, LAMP1, LAMP2, LAMP3, LAMTOR1, LAMTOR2, LAMTOR3,
LAMTOR4, LAMTOR5, LANCL1, LANCL2, LAP3, LAPTM4A, LAPTM4B, LAPTM5, LARGE1, LARGE2, LARP1, LARP1B, LARP4, LARP4B, LARP6, LARP7, LARS1, LARS2, LAS1L, LASP1, LASP1NB, LAT, LAT2, LATS1, LATS2,
LAX1, LBH, LBHD1, LBHD2, LBR, LBX1, LBX2, LCA5, LCA5L, LCAT, LCE2A, LCK, LCLAT1, LCMT1, LCMT2, LCN1, LCN10, LCN12, LCN15, LCN2, LCN6, LCN8, LCOR, LCORL, LCP1,
LCP2, LCT, LCTL, LDAF1, LDAH, LDB1, LDHA, LDHB, LDHC, LDHD, LDLR, LDLRAD2, LDLRAD3, LDLRAD4, LDLRAP1, LDOC1, LEAP2, LECT2, LEF1, LEFTY1, LEKR1, LEMD1, LEMD2, LEMD3, LENG1,
LENG8, LEO1, LEPR, LEPROT, LEPROTL1, LETM1, LETM2, LETMD1, LFNG, LGALS1, LGALS12, LGALS3, LGALS3BP, LGALS4, LGALS7, LGALS8, LGALS9, LGALSL, LGI3, LGI4, LGMN, LGR4, LGR5, LGR6, LHB,
LHFPL1, LHFPL2, LHFPL4, LHFPL5, LHFPL6, LHPP, LHX1, LHX2, LHX3, LHX4, LHX5, LHX6, LHX8, LHX9, LIAS, LIAT1, LIF, LIFR, LIG1, LIG3, LIG4, LILRB1, LIM2, LIMA1, LIMCH1,
LIMD1, LIMD2, LIME1, LIMK1, LIMK2, LIMS1, LIMS2, LIN28A, LIN28B, LIN37, LIN52, LIN54, LIN7A, LIN7B, LIN7C, LIN9, LINC02694, LINC02898, LINC02914, LINC02961, LINC03040, LINC03042, LINC03043, LINGO1, LINS1,
LIPA, LIPC, LIPE, LIPG, LIPH, LIPI, LIPN, LIPT1, LIPT2, LITAF, LITAFD, LIX1, LIX1L, LKAAEAR1, LLGL1, LLGL2, LLPH, LMAN1, LMAN1L, LMAN2, LMAN2L, LMBR1, LMBR1L, LMBRD1, LMBRD2,
LMCD1, LMF1, LMF2, LMLN, LMNA, LMNB1, LMNB2, LMNTD1, LMNTD2, LMO1, LMO2, LMO3, LMO4, LMO7, LMO7DN, LMOD3, LMTK1, LMTK2, LMTK3, LMX1A, LMX1B, LNP1, LNPEP, LNPK, LNX1,
LNX2, LOC102723971, LOC102724159, LOC102724560, LOC112694756, LOC441493, LOC645967, LOC730098, LONP1, LONP2, LONRF1, LONRF3, LOX, LOXHD1, LOXL1, LOXL2, LOXL3, LPAR1, LPAR2, LPAR3, LPAR5, LPAR6, LPCAT1, LPCAT2, LPCAT3,
LPCAT4, LPGAT1, LPIN1, LPIN2, LPIN3, LPO, LPP, LPXN, LRAT, LRATD1, LRATD2, LRBA, LRCH1, LRCH3, LRCH4, LRFN2, LRFN3, LRFN4, LRFN5, LRG1, LRGUK, LRIF1, LRIG1, LRIG2, LRIG3,
LRMDA, LRP1, LRP10, LRP11, LRP12, LRP2, LRP2BP, LRP3, LRP4, LRP5, LRP5L, LRP6, LRP8, LRPAP1, LRPPRC, LRR1, LRRC1, LRRC14, LRRC14B, LRRC2, LRRC20, LRRC23, LRRC24, LRRC25, LRRC26,
LRRC27, LRRC28, LRRC31, LRRC32, LRRC34, LRRC36, LRRC37A3, LRRC37B, LRRC38, LRRC3B, LRRC3C, LRRC4, LRRC40, LRRC41, LRRC42, LRRC43, LRRC45, LRRC46, LRRC47, LRRC49, LRRC4B, LRRC4C, LRRC56, LRRC57, LRRC58,
LRRC59, LRRC61, LRRC63, LRRC7, LRRC70, LRRC71, LRRC74B, LRRC75A, LRRC75B, LRRC8A, LRRC8B, LRRC8C, LRRC8D, LRRC8E, LRRC9, LRRCC1, LRRD1, LRRFIP1, LRRFIP2, LRRIQ1, LRRIQ3, LRRK1, LRRK2, LRRN1, LRRN2,
LRRN3, LRRN4CL, LRSAM1, LRTM1, LRTOMT, LRWD1, LSAMP, LSG1, LSM1, LSM10, LSM11, LSM12, LSM14A, LSM14B, LSM2, LSM3, LSM4, LSM5, LSM6, LSM7, LSM8, LSMEM1, LSP1, LSR, LSS,
LST1, LTA, LTA4H, LTAP1, LTB, LTB4R, LTB4R2, LTBP1, LTBP2, LTBP3, LTBP4, LTBR, LTC4S, LTF, LTK, LTN1, LTO1, LTV1, LUC7L, LUC7L2, LUC7L3, LURAP1L, LUZP1, LXN, LY6D,
LY6E, LY6G5C, LY6K, LY75, LY9, LY96, LYAR, LYG2, LYL1, LYN, LYNX1, LYPD2, LYPD3, LYPD4, LYPD5, LYPD6, LYPD6B, LYPLA1, LYPLA2, LYPLAL1, LYRM1, LYRM2, LYRM4, LYRM7, LYRM9,
LYSET, LYSMD1, LYSMD2, LYSMD3, LYSMD4, LYST, LYVE1, LYZ, LZIC, LZTFL1, LZTR1, LZTS1, LZTS2, LZTS3, M1AP, M6PR, MAB21L1, MAB21L3, MAB21L4, MACC1, MACF1, MACIR, MACO1, MACROD1, MACROD2,
MACROH2A1, MACROH2A2, MAD1L1, MAD2L1, MAD2L1BP, MAD2L2, MADCAM1, MADD, MAEA, MAEL, MAF, MAF1, MAFA, MAFB, MAFF, MAFG, MAFK, MAG, MAGEA1, MAGEA10, MAGEA11, MAGEA12, MAGEA4, MAGEA8, MAGEB1,
MAGEB10, MAGEB16, MAGEB17, MAGEB18, MAGEB2, MAGEB6, MAGEC1, MAGEC2, MAGED1, MAGED2, MAGEE1, MAGEF1, MAGEH1, MAGEL2, MAGI1, MAGI2, MAGI3, MAGIX, MAGOH, MAGOHB, MAGT1, MAIP1, MAJIN, MAK, MAK16,
MAL2, MALRD1, MALSU1, MALT1, MAMDC2, MAMDC4, MAML1, MAML2, MAML3, MAMSTR, MAN1A1, MAN1A2, MAN1B1, MAN1C1, MAN2A1, MAN2A2, MAN2B1, MAN2B2, MAN2C1, MANBA, MANBAL, MANEA, MANEAL, MANF, MANSC1,
MANSC4, MAOA, MAP1A, MAP1B, MAP1LC3A, MAP1LC3B, MAP1LC3B2, MAP1S, MAP2, MAP2K1, MAP2K2, MAP2K3, MAP2K4, MAP2K5, MAP2K6, MAP2K7, MAP3K1, MAP3K10, MAP3K11, MAP3K12, MAP3K13, MAP3K14, MAP3K19, MAP3K2, MAP3K20,
MAP3K21, MAP3K3, MAP3K4, MAP3K5, MAP3K6, MAP3K7, MAP3K7CL, MAP3K8, MAP3K9, MAP4, MAP4K1, MAP4K2, MAP4K3, MAP4K4, MAP4K5, MAP6D1, MAP7, MAP7D1, MAP7D2, MAP7D3, MAP9, MAPDA, MAPK1, MAPK10, MAPK11,
MAPK12, MAPK13, MAPK14, MAPK1IP1L, MAPK3, MAPK6, MAPK7, MAPK8, MAPK8IP1, MAPK8IP2, MAPK8IP3, MAPK9, MAPKAP1, MAPKAPK2, MAPKAPK3, MAPKAPK5, MAPKBP1, MAPRE1, MAPRE2, MAPRE3, MAPT, MARCHF10, MARCHF2, MARCHF3, MARCHF4,
MARCHF5, MARCHF6, MARCHF7, MARCHF8, MARCHF9, MARCKS, MARCKSL1, MARF1, MARK1, MARK2, MARK3, MARK4, MARS1, MARS2, MARVELD1, MARVELD2, MARVELD3, MASP1, MASP2, MAST1, MAST2, MAST3, MAST4, MASTL, MAT1A,
MAT2A, MAT2B, MATCAP1, MATCAP2, MATK, MATN1, MATN2, MATN3, MATN4, MATR3, MAU2, MAVS, MAX, MAZ, MB, MBD1, MBD2, MBD3, MBD3L1, MBD4, MBD5, MBD6, MBIP, MBL2, MBLAC1,
MBLAC2, MBNL1, MBNL2, MBNL3, MBOAT1, MBOAT2, MBOAT7, MBP, MBTD1, MBTPS1, MBTPS2, MC1R, MC3R, MC5R, MCAM, MCAT, MCCC1, MCCC2, MCEE, MCEMP1, MCF2L, MCF2L2, MCFD2, MCIDAS, MCL1,
MCM10, MCM2, MCM3, MCM3AP, MCM4, MCM5, MCM6, MCM7, MCM8, MCM9, MCMBP, MCOLN1, MCOLN2, MCOLN3, MCPH1, MCRIP1, MCRIP2, MCRS1, MCTP1, MCTP2, MCTS1, MCU, MCUB, MCUR1, MDC1,
MDFI, MDFIC, MDGA1, MDH1, MDH1B, MDH2, MDK, MDM2, MDM4, MDN1, MDP1, MDS2, ME1, ME2, ME3, MEA1, MEAF6, MEAK7, MECOM, MECP2, MECR, MED1, MED10, MED11, MED12,
MED12L, MED13, MED13L, MED14, MED15, MED16, MED17, MED18, MED19, MED20, MED21, MED22, MED23, MED24, MED25, MED26, MED27, MED28, MED29, MED30, MED31, MED4, MED6, MED7, MED8,
MED9, MEF2A, MEF2B, MEF2C, MEF2D, MEFV, MEGF10, MEGF11, MEGF6, MEGF8, MEGF9, MEI1, MEIG1, MEIOB, MEIOC, MEIOSIN, MEIS1, MEIS2, MEIS3, MELK, MELTF, MEMO1, MEN1, MEOX1, MEPCE,
MEPE, MERTK, MESD, MESP1, MEST, MET, METAP1, METAP1D, METAP2, METRN, METRNL, METTL1, METTL13, METTL14, METTL15, METTL16, METTL17, METTL18, METTL21A, METTL22, METTL23, METTL24, METTL25, METTL25B, METTL26,
METTL27, METTL2A, METTL2B, METTL3, METTL4, METTL5, METTL6, METTL8, METTL9, MEX3A, MEX3B, MEX3C, MEX3D, MFAP1, MFAP2, MFAP3, MFAP3L, MFAP4, MFAP5, MFF, MFGE8, MFHAS1, MFN1, MFN2, MFNG,
MFRP, MFSD1, MFSD11, MFSD12, MFSD2A, MFSD2B, MFSD6, MFSD6L, MFSD8, MGA, MGAT1, MGAT2, MGAT3, MGAT4A, MGAT4B, MGAT4C, MGAT5, MGAT5B, MGLL, MGME1, MGMT, MGP, MGRN1, MGST1, MGST2,
MGST3, MIA2, MIA3, MIB1, MIB2, MICAL1, MICAL2, MICAL3, MICALL1, MICALL2, MICB, MICOS10, MICOS10-NBL1, MICOS13, MICU1, MICU2, MICU3, MID1, MID1IP1, MIDEAS, MIDN, MIEF1, MIEF2, MIEN1, MIER1,
MIER2, MIER3, MIF, MIF4GD, MIGA1, MIGA2, MIIP, MILR1, MIMS1, MIMS2, MINAR2, MINDY1, MINDY2, MINDY3, MINK1, MINPP1, MIOS, MIOX, MIP, MIPEP, MIPOL1, MIR1915HG, MIR9-1HG, MIS12, MIS18A,
MIS18BP1, MISFA, MISO1, MISP3, MITD1, MITF, MIX23, MIXL1, MKI67, MKKS, MKLN1, MKNK1, MKNK2, MKRN1, MKRN2, MKRN2OS, MKRN3, MKS1, MKX, MLC1, MLEC, MLF1, MLF2, MLH1, MLH3,
MLKL, MLLT1, MLLT10, MLLT11, MLLT3, MLLT6, MLNR, MLPH, MLST8, MLX, MLXIP, MLXIPL, MLYCD, MMAA, MMAB, MMACHC, MMADHC, MMD, MME, MMEL1, MMGT1, MMP10, MMP11, MMP13, MMP14,
MMP15, MMP16, MMP17, MMP19, MMP23B, MMP24, MMP24OS, MMP25, MMP26, MMP28, MMP7, MMP9, MMRN1, MMRN2, MMS19, MMS22L, MMUT, MN1, MNAT1, MND1, MNMIP1, MNS1, MNT, MNX1, MOAP1,
MOB1A, MOB1B, MOB2, MOB3A, MOB3B, MOB3C, MOB4, MOCOS, MOCS1, MOCS2, MOCS3, MOGAT1, MOGAT2, MOGAT3, MOGS, MOK, MON1A, MON1B, MON2, MORC1, MORC2, MORC3, MORF4L1, MORF4L2, MORN1,
MORN2, MORN3, MORN4, MORN5, MOSMO, MOSPD1, MOSPD2, MOSPD3, MOV10, MOV10L1, MPC1, MPC2, MPDU1, MPDZ, MPG, MPHOSPH10, MPHOSPH6, MPHOSPH8, MPHOSPH9, MPI, MPIG6B, MPL, MPLKIP, MPND, MPO,
MPP1, MPP2, MPP3, MPP4, MPP7, MPPE1, MPPED1, MPPED2, MPRIP, MPST, MPV17, MPV17L, MPV17L2, MPZ, MPZL1, MPZL2, MPZL3, MR1, MRAP2, MRAS, MRC2, MRE11, MREG, MRFAP1, MRFAP1L1,
MRGBP, MRGPRF, MRGPRX2, MRI1, MRM1, MRM2, MRM3, MRNIP, MRO, MROH1, MROH2A, MROH5, MROH6, MROH7, MROH8, MRPL1, MRPL10, MRPL11, MRPL12, MRPL13, MRPL14, MRPL15, MRPL16, MRPL17, MRPL18,
MRPL19, MRPL2, MRPL20, MRPL21, MRPL22, MRPL23, MRPL24, MRPL27, MRPL28, MRPL3, MRPL30, MRPL32, MRPL33, MRPL34, MRPL35, MRPL36, MRPL37, MRPL38, MRPL39, MRPL4, MRPL40, MRPL41, MRPL42, MRPL43, MRPL44,
MRPL45, MRPL46, MRPL47, MRPL48, MRPL49, MRPL50, MRPL51, MRPL52, MRPL53, MRPL54, MRPL55, MRPL57, MRPL58, MRPL9, MRPS10, MRPS11, MRPS12, MRPS14, MRPS15, MRPS16, MRPS17, MRPS18A, MRPS18B, MRPS18C, MRPS2,
MRPS21, MRPS22, MRPS23, MRPS24, MRPS25, MRPS26, MRPS27, MRPS28, MRPS30, MRPS31, MRPS33, MRPS34, MRPS35, MRPS5, MRPS6, MRPS7, MRPS9, MRRF, MRS2, MRTFA, MRTFB, MRTO4, MS4A1, MS4A12, MS4A13,
MS4A14, MS4A15, MS4A3, MS4A6A, MS4A6E, MS4A7, MS4A8, MSANTD2, MSANTD3, MSANTD4, MSC, MSGN1, MSH2, MSH3, MSH5, MSH6, MSI1, MSI2, MSL1, MSL2, MSL3, MSLN, MSLNL, MSMB, MSMO1,
MSMP, MSN, MSR1, MSRA, MSRB1, MSRB2, MSRB3, MSS51, MST1, MST1R, MSTO1, MSX1, MSX2, MT-ATP6, MT-ATP8, MT-CO1, MT-CO2, MT-CYB, MT-ND1, MT-ND2, MT-ND4, MT-ND4L, MT-ND5, MT-ND6, MT1A,
MT1E, MT1F, MT1X, MT2A, MTA1, MTA2, MTA3, MTAP, MTARC1, MTARC2, MTBP, MTCH1, MTCH2, MTCL1, MTCL2, MTCL3, MTDH, MTERF1, MTERF2, MTERF3, MTERF4, MTF1, MTF2, MTFP1, MTFR1,
MTFR1L, MTFR2, MTG1, MTG2, MTHFD1, MTHFD1L, MTHFD2, MTHFD2L, MTHFR, MTHFS, MTHFSD, MTIF2, MTIF3, MTLN, MTM1, MTMR10, MTMR11, MTMR12, MTMR14, MTMR2, MTMR3, MTMR4, MTMR6, MTMR7, MTMR8,
MTMR9, MTNAP1, MTNR1A, MTO1, MTOR, MTPAP, MTPN, MTR, MTRES1, MTREX, MTRF1, MTRF1L, MTRFR, MTRNR2L1, MTRR, MTSS1, MTSS2, MTTP, MTURN, MTUS1, MTUS2, MTX1, MTX2, MTX3, MUC1,
MUC12, MUC13, MUC15, MUC19, MUC2, MUC20, MUC21, MUC22, MUC3A, MUC5B, MUC6, MUCL1, MUCL3, MUL1, MUS81, MUSK, MUTYH, MVB12A, MVB12B, MVD, MVK, MVP, MX1, MX2, MXD1,
MXD3, MXD4, MXI1, MXRA5, MXRA7, MXRA8, MYADM, MYADML2, MYB, MYBBP1A, MYBL1, MYBL2, MYBPC1, MYBPC2, MYBPHL, MYC, MYCBP, MYCBP2, MYCBPAP, MYCL, MYCN, MYD88, MYDGF, MYEF2, MYEOV,
MYG1, MYH10, MYH11, MYH7, MYH7B, MYH9, MYL11, MYL12A, MYL12B, MYL2, MYL3, MYL4, MYL5, MYL6, MYL6B, MYLIP, MYLK, MYLK4, MYMK, MYNN, MYO10, MYO15A, MYO15B, MYO16, MYO18A,
MYO18B, MYO19, MYO1A, MYO1B, MYO1C, MYO1D, MYO1E, MYO1F, MYO1G, MYO3A, MYO5A, MYO5B, MYO5C, MYO6, MYO7A, MYO9A, MYO9B, MYOCD, MYOD1, MYOM1, MYOM2, MYOM3, MYORG, MYOT, MYOZ1,
MYOZ3, MYPN, MYPOP, MYRF, MYRIP, MYSM1, MYT1, MYZAP, MZB1, MZF1, MZT1, MZT2A, MZT2B, N4BP1, N4BP2, N4BP2L1, N4BP2L2, N4BP3, NAA10, NAA15, NAA16, NAA20, NAA25, NAA30, NAA35,
NAA38, NAA40, NAA50, NAA60, NAA80, NAAA, NAALAD2, NAALADL1, NAB1, NAB2, NABP1, NABP2, NACA, NACAD, NACC1, NACC2, NADK, NADK2, NADSYN1, NAE1, NAF1, NAGA, NAGK, NAGLU, NAGPA,
NAGS, NAIF1, NALCN, NALF1, NALF2, NAMPT, NANOS1, NANOS3, NANP, NANS, NAP1L1, NAP1L2, NAP1L3, NAP1L4, NAP1L5, NAP1L6P, NAPA, NAPB, NAPEPLD, NAPG, NAPRT, NARF, NARS1, NARS2, NASP,
NAT1, NAT10, NAT14, NAT16, NAT2, NAT8, NAT9, NATD1, NAV1, NAV2, NAV3, NAXD, NAXE, NBAS, NBDY, NBEA, NBEAL1, NBEAL2, NBL1, NBN, NBPF1, NBPF11, NBPF12, NBPF19, NBPF3,
NBR1, NCALD, NCAM1, NCAM2, NCAPD2, NCAPD3, NCAPG, NCAPG2, NCAPH, NCAPH2, NCBP1, NCBP2, NCBP2AS2, NCBP2L, NCBP3, NCCRP1, NCDN, NCEH1, NCF2, NCF4, NCK1, NCK2, NCKAP1, NCKAP1L, NCKAP5L,
NCKIPSD, NCLN, NCMAP, NCOA1, NCOA2, NCOA3, NCOA4, NCOA5, NCOA6, NCOA7, NCOR1, NCOR2, NCR1, NCR2, NCR3, NCR3LG1, NCS1, NCSTN, NDC1, NDC80, NDE1, NDEL1, NDFIP2, NDN, NDNF,
NDOR1, NDRG1, NDRG2, NDRG3, NDRG4, NDST1, NDST2, NDST3, NDUFA1, NDUFA10, NDUFA11, NDUFA12, NDUFA13, NDUFA2, NDUFA3, NDUFA5, NDUFA6, NDUFA7, NDUFA8, NDUFA9, NDUFAB1, NDUFAF1, NDUFAF2, NDUFAF3, NDUFAF4,
NDUFAF5, NDUFAF6, NDUFAF7, NDUFAF8, NDUFB1, NDUFB10, NDUFB11, NDUFB2, NDUFB3, NDUFB4, NDUFB5, NDUFB6, NDUFB7, NDUFB8, NDUFB9, NDUFC1, NDUFC2, NDUFC2-KCTD14, NDUFS1, NDUFS2, NDUFS3, NDUFS4, NDUFS5, NDUFS6, NDUFS7,
NDUFS8, NDUFV1, NDUFV2, NDUFV3, NECAB2, NECAB3, NECAP1, NECAP2, NECTIN1, NECTIN2, NECTIN3, NECTIN4, NEDD1, NEDD4, NEDD4L, NEDD8, NEDD8-MDP1, NEDD9, NEFH, NEFM, NEGR1, NEIL1, NEIL2, NEIL3, NEK1,
NEK10, NEK11, NEK2, NEK3, NEK4, NEK5, NEK6, NEK7, NEK8, NEK9, NELFA, NELFB, NELFCD, NELFE, NELL2, NEMF, NEMP1, NEMP2, NENF, NEO1, NES, NET1, NETO1, NETO2, NEU1,
NEU3, NEU4, NEURL2, NEURL3, NEURL4, NEUROD4, NEUROG1, NEUROG2, NEUROG3, NEXN, NF1, NF2, NFAM1, NFASC, NFAT5, NFATC1, NFATC2, NFATC2IP, NFATC3, NFATC4, NFE2, NFE2L1, NFE2L2, NFE2L3, NFIA,
NFIB, NFIC, NFIL3, NFIX, NFKB1, NFKB2, NFKBIA, NFKBIB, NFKBID, NFKBIE, NFKBIL1, NFKBIZ, NFRKB, NFS1, NFU1, NFX1, NFXL1, NFYA, NFYB, NFYC, NGDN, NGEF, NGFR, NGLY1, NGRN,
NHEJ1, NHERF1, NHERF2, NHLH1, NHLRC1, NHLRC2, NHLRC3, NHLRC4, NHP2, NHSL1, NHSL3, NIBAN1, NIBAN2, NIBAN3, NICN1, NICOL1, NID1, NIF3L1, NIFK, NIM1K, NIN, NINJ1, NINJ2, NINL, NIP7,
NIPA1, NIPA2, NIPAL1, NIPAL2, NIPAL3, NIPBL, NIPSNAP1, NIPSNAP2, NIPSNAP3A, NIPSNAP3B, NISCH, NIT1, NIT2, NKAIN1, NKAIN2, NKAIN4, NKAP, NKAPD1, NKAPL, NKD1, NKD2, NKG7, NKIRAS1, NKIRAS2, NKPD1,
NKRF, NKTR, NKX1-1, NKX1-2, NKX2-1, NKX2-2, NKX2-3, NKX2-5, NKX2-6, NKX3-1, NKX3-2, NKX6-2, NKX6-3, NLE1, NLGN1, NLGN2, NLK, NLN, NLRC3, NLRC4, NLRC5, NLRP1, NLRP12, NLRP14, NLRP2,
NLRP3, NLRP6, NLRP7, NLRP8, NLRX1, NMB, NMD3, NME1, NME2, NME3, NME4, NME5, NME6, NME7, NME9, NMI, NMNAT1, NMNAT2, NMRAL1, NMRK1, NMRK2, NMT1, NMT2, NMU, NMUR1,
NNAT, NNMT, NNT, NOA1, NOAZFP, NOB1, NOBOX, NOC2L, NOC3L, NOC4L, NOCT, NOD1, NOD2, NOG, NOL10, NOL11, NOL12, NOL3, NOL4, NOL4L, NOL6, NOL7, NOL8, NOL9, NOLC1,
NOM1, NOMO1, NOMO3, NONO, NOP10, NOP14, NOP16, NOP2, NOP53, NOP56, NOP58, NOP9, NOPCHAP1, NOS1AP, NOS3, NOSIP, NOSTRIN, NOTCH1, NOTCH2, NOTCH2NLA, NOTCH3, NOTUM, NOVA1, NOX4, NOX5,
NOXA1, NOXO1, NPAS1, NPAS2, NPAS3, NPAT, NPB, NPBWR2, NPC1, NPC1L1, NPC2, NPDC1, NPEPL1, NPEPPS, NPFF, NPFFR1, NPHP1, NPHP3, NPHP4, NPHS1, NPHS2, NPIPB2, NPL, NPLOC4, NPM1,
NPM2, NPM3, NPNT, NPPB, NPPC, NPR1, NPR2, NPR3, NPRL2, NPRL3, NPS, NPTN, NPTX1, NPTX2, NPTXR, NPVF, NPW, NPY, NPY2R, NQO1, NQO2, NR0B2, NR1D1, NR1D2, NR1H2,
NR1H3, NR1H4, NR1I2, NR1I3, NR2C1, NR2C2, NR2C2AP, NR2E1, NR2E3, NR2F1, NR2F2, NR2F6, NR3C1, NR3C2, NR4A1, NR4A2, NR4A3, NR5A1, NR6A1, NRARP, NRAS, NRBF2, NRBP1, NRBP2, NRDC,
NRDE2, NREP, NRF1, NRG1, NRG2, NRG3, NRIP1, NRIP3, NRL, NRM, NRN1, NRN1L, NRP1, NRP2, NRROS, NRSN2, NRTN, NRXN1, NRXN2, NRXN3, NSA2, NSD1, NSD2, NSD3, NSDHL,
NSFL1C, NSG1, NSG2, NSL1, NSMAF, NSMCE1, NSMCE2, NSMCE3, NSMCE4A, NSMF, NSRP1, NSUN2, NSUN3, NSUN4, NSUN5, NSUN6, NSUN7, NT5C, NT5C1A, NT5C2, NT5C3A, NT5DC1, NT5DC2, NT5DC3, NT5E,
NT5M, NTAN1, NTAQ1, NTF3, NTHL1, NTM, NTMT1, NTN1, NTN3, NTN5, NTNG1, NTNG2, NTPCR, NTRK1, NTRK2, NTS, NTSR1, NUAK1, NUB1, NUBP1, NUBP2, NUBPL, NUCB1, NUCB2, NUCKS1,
NUCLEOLIN, NUDC, NUDCD1, NUDCD2, NUDCD3, NUDT1, NUDT12, NUDT13, NUDT14, NUDT15, NUDT16, NUDT16L1, NUDT17, NUDT18, NUDT19, NUDT2, NUDT21, NUDT22, NUDT3, NUDT4, NUDT4B, NUDT5, NUDT6, NUDT7, NUDT8,
NUDT9, NUF2, NUFIP1, NUFIP2, NUGGC, NUMA1, NUMB, NUMBL, NUP107, NUP133, NUP153, NUP155, NUP160, NUP188, NUP205, NUP210, NUP210L, NUP214, NUP35, NUP37, NUP42, NUP43, NUP50, NUP54, NUP58,
NUP62, NUP62CL, NUP85, NUP88, NUP93, NUP98, NUPR1, NUS1, NUSAP1, NUTF2, NUTM1, NVL, NWD1, NWD2, NXF1, NXF3, NXN, NXNL2, NXPE3, NXPH1, NXPH2, NXPH3, NXPH4, NXT1, NXT2,
NYAP1, NYAP2, NYNRIN, OAF, OARD1, OAS1, OAS2, OAS3, OAT, OAZ1, OAZ2, OAZ3, OBI1, OBSCN, OBSCN-AS1, OBSL1, OCC1, OCEL1, OCIAD1, OCIAD2, OCLN, OCRL, ODAD1, ODAD2, ODAD3,
ODAD4, ODC1, ODF2, ODF2L, ODR4, OFD1, OGA, OGDH, OGDHL, OGFOD1, OGFOD2, OGFOD3, OGFR, OGFRL1, OGG1, OGN, OGT, OIP5, OIT3, OLA1, OLAH, OLFM1, OLFM2, OLFML2A, OLFML2B,
OLFML3, OLIG1, OLIG3, OMA1, OMG, ONECUT1, ONECUT2, OOEP, OOSP1, OOSP2, OOSP4A, OOSP4B, OPA1, OPA3, OPHN1, OPLAH, OPN3, OPN5, OPRD1, OPRK1, OPRL1, OPRM1, OPTN, OR10A7, OR10G2,
OR10G7, OR10K1, OR10R2, OR10T2, OR10Z1, OR11H4, OR13G1, OR13J1, OR14A16, OR1E1, OR1L3, OR1N2, OR2A25, OR2A5, OR2AG2, OR2AT4, OR2V1, OR3A1, OR4C15, OR4D6, OR4D9, OR4K15, OR4K2, OR4K5, OR4N5,
OR4X1, OR51A7, OR51D1, OR52M1, OR5A1, OR5B17, OR5BS1, OR5D3, OR5M1, OR5M10, OR6C2, OR6C65, OR6C70, OR6F1, OR6J1, OR6N2, OR6Y1, OR8I2, OR9G1, OR9K2, ORAI1, ORAI2, ORAI3, ORC1, ORC2,
ORC3, ORC4, ORC5, ORC6, ORM1, ORM2, ORMDL1, ORMDL2, ORMDL3, OS9, OSBP, OSBP2, OSBPL10, OSBPL11, OSBPL1A, OSBPL2, OSBPL3, OSBPL5, OSBPL6, OSBPL7, OSBPL8, OSBPL9, OSCAR, OSCP1, OSER1,
OSGEP, OSGEPL1, OSGIN1, OSGIN2, OSM, OSMR, OSR2, OST4, OSTC, OSTF1, OSTM1, OTOGL, OTOP2, OTOR, OTUB1, OTUB2, OTUD1, OTUD3, OTUD4, OTUD5, OTUD6A, OTUD6B, OTUD7A, OTUD7B, OTULIN,
OTULINL, OTX1, OTX2, OVCA2, OVGP1, OVOL1, OVOL2, OXA1L, OXCT1, OXLD1, OXNAD1, OXR1, OXSM, OXSR1, OXTR, P2RX1, P2RX2, P2RX4, P2RX5, P2RX6, P2RX7, P2RY1, P2RY10, P2RY11, P2RY12,
P2RY2, P2RY6, P2RY8, P3H1, P3H2, P3H3, P3H4, P4HA1, P4HA2, P4HA3, P4HB, P4HTM, PA2G4, PAAF1, PAAT, PABIR1, PABIR2, PABIR3, PABPC1, PABPC1L, PABPC4, PABPC5, PABPN1, PABPN1L, PACC1,
PACRG, PACRGL, PACS1, PACS2, PACSIN1, PACSIN2, PACSIN3, PADI1, PADI2, PADI4, PADI6, PAEP, PAF1, PAFAH1B1, PAFAH1B2, PAFAH1B3, PAFAH2, PAG1, PAGR1, PAH, PAICS, PAIP1, PAIP2, PAIP2B, PAK1,
PAK1IP1, PAK2, PAK4, PAK6, PALB2, PALD1, PALLD, PALM, PALM2AKAP2, PALM3, PALMD, PALS1, PALS2, PAM, PAM16, PAN2, PAN3, PANK1, PANK2, PANK3, PANK4, PANO1, PANX1, PANX2, PAOX,
PAPLN, PAPOLA, PAPOLG, PAPSS1, PAPSS2, PAQR3, PAQR4, PAQR7, PAQR8, PAQR9, PARD3, PARD3B, PARD6A, PARD6B, PARD6G, PARG, PARK7, PARL, PARM1, PARN, PARP1, PARP10, PARP11, PARP12, PARP14,
PARP15, PARP16, PARP2, PARP3, PARP4, PARP6, PARP8, PARP9, PARPBP, PARS2, PARVA, PARVB, PARVG, PASD1, PASK, PATE2, PATE3, PATJ, PATL1, PATL2, PATZ1, PAWR, PAX2, PAX3, PAX5,
PAX6, PAX7, PAX8, PAX9, PAXBP1, PAXIP1, PAXX, PBDC1, PBK, PBLD, PBRM1, PBX1, PBX2, PBX3, PBX4, PBXIP1, PC, PCBD1, PCBD2, PCBP1, PCBP2, PCBP3, PCBP4, PCCA, PCCB,
PCDH1, PCDH10, PCDH12, PCDH17, PCDH18, PCDH20, PCDH8, PCDH9, PCDHA10, PCDHA12, PCDHA13, PCDHA5, PCDHA7, PCDHA8, PCDHAC1, PCDHAC2, PCDHB10, PCDHB11, PCDHB13, PCDHB14, PCDHB15, PCDHB2, PCDHB3, PCDHB4, PCDHB6,
PCDHB7, PCDHB8, PCDHB9, PCDHGA10, PCDHGA11, PCDHGA2, PCDHGA3, PCDHGA9, PCDHGB1, PCDHGB2, PCDHGB3, PCDHGB4, PCDHGB7, PCDHGC3, PCED1A, PCED1B, PCF11, PCGF1, PCGF2, PCGF3, PCGF5, PCGF6, PCID2, PCIF1, PCK1,
PCK2, PCLAF, PCLO, PCM1, PCMT1, PCMTD1, PCMTD2, PCNA, PCNP, PCNT, PCNX1, PCNX2, PCNX3, PCNX4, PCOLCE, PCP4, PCSK1, PCSK1N, PCSK2, PCSK4, PCSK5, PCSK6, PCSK7, PCSK9, PCTP,
PCYOX1, PCYOX1L, PCYT1A, PCYT2, PDAP1, PDCD1, PDCD10, PDCD11, PDCD1LG2, PDCD2, PDCD2L, PDCD4, PDCD5, PDCD6, PDCD6IP, PDCD7, PDCL, PDCL3, PDE10A, PDE11A, PDE12, PDE1B, PDE1C, PDE2A, PDE3A,
PDE3B, PDE4A, PDE4B, PDE4C, PDE4D, PDE4DIP, PDE5A, PDE6B, PDE6C, PDE6D, PDE6G, PDE6H, PDE7A, PDE8A, PDE9A, PDF, PDGFA, PDGFB, PDGFC, PDGFD, PDGFRA, PDGFRB, PDGFRL, PDHA1, PDHA2,
PDHB, PDHX, PDIA2, PDIA3, PDIA4, PDIA5, PDIA6, PDIK1L, PDK1, PDK2, PDK3, PDK4, PDLIM1, PDLIM2, PDLIM4, PDLIM5, PDLIM7, PDP1, PDP2, PDPK1, PDPR, PDRG1, PDS5A, PDS5B, PDSS1,
PDSS2, PDX1, PDXDC1, PDXK, PDXP, PDZD11, PDZD2, PDZD4, PDZD7, PDZD8, PDZD9, PDZK1, PDZK1IP1, PEA15, PEAK1, PEAK3, PEAR1, PEBP1, PEBP4, PECR, PEDS1, PEDS1-UBE2V1, PEF1, PEG10, PEG3,
PELI1, PELI2, PELI3, PELO, PELP1, PEMT, PENK, PEPD, PER1, PER2, PER3, PERCC1, PERM1, PERP, PES1, PET100, PET117, PEX1, PEX10, PEX11A, PEX11B, PEX11G, PEX12, PEX13, PEX14,
PEX16, PEX19, PEX2, PEX26, PEX3, PEX39, PEX5, PEX5L, PEX6, PEX7, PF4, PFAS, PFDN1, PFDN2, PFDN4, PFDN5, PFDN6, PFKFB1, PFKFB2, PFKFB3, PFKFB4, PFKL, PFKM, PFKP, PFN1,
PFN2, PFN3, PFN4, PGAM1, PGAM5, PGAP1, PGAP2, PGAP3, PGAP4, PGAP6, PGBD1, PGBD2, PGBD3, PGBD4, PGBD5, PGBDF, PGCKA1, PGD, PGF, PGGHG, PGGT1B, PGK1, PGK2, PGLS, PGLYRP2,
PGM1, PGM2, PGM2L1, PGM3, PGP, PGPEP1, PGPEP1L, PGRMC1, PGRMC2, PGS1, PHACTR2, PHACTR3, PHACTR4, PHAF1, PHAX, PHB1, PHB2, PHC1, PHC2, PHC3, PHETA1, PHEX, PHF1, PHF10, PHF11,
PHF12, PHF13, PHF14, PHF19, PHF2, PHF20, PHF20L1, PHF21A, PHF21B, PHF23, PHF24, PHF3, PHF5A, PHF6, PHF7, PHF8, PHGDH, PHGR1, PHIP, PHKA1, PHKA2, PHKB, PHKG1, PHKG2, PHLDA1

Transcription factor: GABPA (GA binding protein transcription factor subunit alpha)
